Organism: Homo sapiens
Source: Probes & Drugs

Targets (4):
- OPRK1 (opioid receptor kappa 1): cellular pActivity 6.61
- OPRD1 (opioid receptor delta 1): cellular pActivity 5.38
- OPRL1 (opioid related nociceptin receptor 1): cellular pActivity 7.72
- OPRM1 (opioid receptor mu 1): cellular pActivity 6.47

Compound: PD182302
